Organism: Schizosaccharomyces pombe
Source: PomBase single-locus phenotype annotations

Genes whose perturbation gives this phenotype (1):
- ntp1 (alpha,alpha-trehalase Ntp1): ntp1-S41A (amino_acid_mutation, Not assayed or wild type, Enzyme assay data) PMID:15965643

Phenotype: decreased alpha,alpha-trehalase activity during cellular response to salt stress
A molecular function phenotype in which the observed rate of alpha,alpha-trehalase activity is lower than normal during a cellular response to salt stress.
Identifier: FYPO:0003465
Synonyms: decreased neutral trehalase activity during cellular response to salt stress; reduced alpha,alpha-trehalase activity during cellular response to v
Parent terms: is a abnormal alpha,alpha-trehalase activity
